Gene-disease associations from all sources, text mining included, DisGeNET
Organism: Homo sapiens
Each line gives the genes, then the name.

SPINT1, ST14 -> Diarrhea rotavirus
FAS, STX2, CFH, SELP, STX1A -> Diarrhea-associated hemolytic uremic syndrome
CFH -> Diarrhea-negative hemolytic uremic syndrome
SOST -> Diastasis, Bone
NDUFB5 -> Diastolic dysfunction
SLC26A2 -> Diastrophic Dysplasia, Broad Bone-Platyspondylic Variant
ACSF3 -> Dicarboxylic acidemia
SLC1A1, SPATA6L -> Dicarboxylicaminoaciduria
OPN1SW -> Dichromacy
ADA, LGMN, C6orf58 -> Dictyocaulus Infections
FGFR1 -> Diencephalic Neoplasm
PCDH12 -> Diencephalic mesencephalic junction dysplasia
GPX4, SELENOP, TERC, SELENOK, SELENOI -> Dietary selenium deficiency
SLC39A13 -> Dietary zinc deficiency
YAP1 -> Dieulafoy's vascular malformation
CACNA1F -> Difficulty adjusting from light to dark
DMD, TP63 -> Difficulty passing urine
IDH1, IDH2 -> Diffuse Astrocytoma, IDH-Wildtype
POLG, ABCD1, AIMP1, IFNB1 -> Diffuse Cerebral Sclerosis of Schilder
SST, NKX2-1, SMUG1 -> Diffuse Idiopathic Pulmonary Neuroendocrine Cell Hyperplasia
PLEC, NAT9 -> Diffuse alopecia
GAN, SETX -> Diffuse axonal swelling
GFAP, HTRA1 -> Diffuse demyelination of the cerebral white matter
FCER2 -> Diffuse follicle center lymphoma
COL4A3, COL4A4, COL4A5 -> Diffuse glomerular basement membrane lamellation
TSHR -> Diffuse goiter
ACOX1, HADHA, HADHB, COA8 -> Diffuse hepatic steatosis
DSP, HLA-DRB1, IDH1, IDH2, RBM45 -> Diffuse infiltrative lymphocytosis syndrome
HMOX1 -> Diffuse inflammation
COL4A5, COL4A6 -> Diffuse leiomyomatosis
IDH1, IDH2, TP53 -> Diffuse leptomeningeal glioneuronal neoplasm
GNA11 -> Diffuse leptomeningeal melanocytosis
LMNB1 -> Diffuse leukoencephalopathy
BRAF -> Diffuse melanocytosis
DRD2, SOX10, H3-4 -> Diffuse midline glioma, point mutation K27M in histone H3
SOX9 -> Diffuse neurofibroma
VIM -> Diffuse nuclear cataract
DSG1, RHBDF2 -> Diffuse palmoplantar hyperkeratosis
DSG1 -> Diffuse palmoplantar keratoderma with painful fissures
AQP5 -> Diffuse palmoplantar keratoderma, Bothnian type
